Disease: Severe Acute Malnutrition
Species: Homo sapiens
Database: DisGeNET, all sources
UMLS: C4042945
Class: Disease or Syndrome

Score below 0.1, mostly text-mined (11):
- AGRP (agouti related neuropeptide)
- ALB (albumin)
- CD38 (CD38 molecule)
- CLDN4 (claudin 4)
- CSF2 (colony stimulating factor 2)
- IGF1 (insulin like growth factor 1)
- LAMC2 (laminin subunit gamma 2)
- MPO (myeloperoxidase)
- MUC5AC (mucin 5AC, oligomeric mucus/gel-forming)
- ARTN (artemin)
- CELA3B (chymotrypsin like elastase 3B)
